Organism: Homo sapiens
Source: DisGeNET, all sources
Class: Neoplastic Process; Experimental Model of Disease

Score 0.3 or more (155):
ANXA1, CCND1, BRCA1, CCNH, CDK4, ERBB2, ESR1, ESR2, GH1, HMOX1, HRAS, LNPEP, MMP2, MMP9, PHB1, PTK2, RNPEP, STAT5A, ACTB, ACTG1, ACTN4, ADCY5, AFP, AGTR2, ALCAM,
ANXA4, XIAP, AQP1, DDR1, CAPZB, SCARB1, CD44, CDC42, CDH1, CDK6, CDS1, CNN3, COL5A1, CSN2, CSN3, SLC25A10, DBI, DES, DUSP6, S1PR1, EEF1A1, EGFR, EIF5A, ENO1, EPHX1,
FABP4, ACSL1, EFEMP1, FN1, GATA3, GATM, GGT1, GNAI2, GSS, HBA1, HNRNPA1, HNRNPAB, ID1, ID3, ID4, IGF1, IL6ST, IL10, INSIG1, KRT5, STMN1, LGALS7, LPL, EPCAM, MDH2,
KITLG, MGP, MIF, MT-CO1, OXT, PEBP1, FURIN, PDGFA, PGAM1, PGR, PIK3R1, PKM, PPARA, MAP2K7, PRL, PRLR, PSMA4, PSME1, PTBP1, PTGER1, PTN, RAN, RASA1, RASGRF2, RB1,
RBP1, RBP4, RCN1, RPL3, RPL6, RPS14, S100A6, SCD, SELENOP, SRSF2, SGK1, SLC12A2, SNCG, SNRPD3, SOD2, SOX9, SPP1, STAT3, AURKA, PRDX2, TF, TFF1, TGFA, THRSP, TKT,
TLE4, TPM3, TRPS1, UBE2I, UCP2, EZR, XDH, XRCC3, YWHAZ, CASK, NCOA1, VAMP8, TNFSF10, LIN7A, TSC22D1, CDKL2, MPZL1, ABCG2, GDA, MRC2, BASP1, SPINT2, PLK2, PADI4, NSMF,
G0S2, LSR, KRT71, TUBB2B, GLYCAM1

Score 0.1 to 0.3 (63):
PARP1, AGT, AGTR1, ALOX5AP, APAF1, AR, AREG, BAD, BAX, BCL2, BCL2L1, CA9, CAD, CASP1, CASP3, CASP7, CASP8, CASP9, CCND3, CCNE1, CDKN1B, CDKN2A, CSHL1, CSNK2A1, DIO1,
DNMT3B, EPO, EPOR, FGF10, MTOR, GSK3B, GSN, H3-3B, HIF1A, HP, ITGB3, KDR, KIT, KRT7, LEP, LHCGR, MMP3, NUDT1, NFE2L2, PCNA, PCP4, PIN1, PLAU, MAPK1, MAPK3,
PTGS2, RXRA, THBS1, TP53, TYMS, STC2, ADIPOQ, IL18BP, TXNIP, FRMPD1, FBXO10, COL18A1, ATP5IF1

Disease: Mammary Neoplasms, Experimental
UMLS: C0024668
